Factor: ARID1A (AT-rich interaction domain 1A) (part 1 of 4)
Species: Homo sapiens
Database: GTRD 20.06
Method: at least one ChIP-seq meta-cluster of the factor in the promoter, -1000 to +100 bp from the transcription start site

Bound genes (11812):
A2M-AS1, AADAT, AAK1, AAMDC, AAMP, AAR2, AASDH, AASS, AATF, ABAT, ABCA10, ABCA12, ABCA15P, ABCA17P, ABCA3, ABCA4, ABCA5, ABCB10, ABCB4, ABCB6, ABCB9, ABCC1, ABCC11, ABCC13, ABCC3,
ABCC5-AS1, ABCD3, ABCF1, ABCF3, ABCG1, ABHD1, ABHD11, ABHD12, ABHD14B, ABHD16A, ABHD17C, ABHD18, ABHD2, ABHD5, ABHD6, ABI1, ABITRAM, ABL1, ABL2, ABLIM2, ABR, ABRAXAS1, ABT1, ABTB1, AC000035.1,
AC001226.1, AC002310.2, AC002310.4, AC003009.1, AC003102.1, AC003685.1, AC004053.1, AC004069.1, AC004156.1, AC004160.1, AC004231.3, AC004233.1, AC004241.4, AC004492.1, AC004691.1, AC004803.1, AC004817.3, AC004839.2, AC004870.2, AC004870.4, AC004895.1, AC004908.2, AC004917.1, AC004946.2, AC005013.1,
AC005154.4, AC005162.2, AC005229.4, AC005256.1, AC005280.1, AC005288.1, AC005329.2, AC005332.1, AC005355.1, AC005391.1, AC005486.1, AC005523.1, AC005614.1, AC005625.1, AC005692.2, AC005696.1, AC005703.1, AC005736.2, AC005746.2, AC005786.2, AC005828.4, AC005837.4, AC005908.2, AC005912.2, AC005920.1,
AC005921.2, AC005999.1, AC006026.3, AC006058.3, AC006159.2, AC006238.1, AC006483.2, AC006511.4, AC006581.1, AC007216.2, AC007405.3, AC007493.2, AC007527.1, AC007663.3, AC007686.2, AC007834.1, AC007849.1, AC007879.2, AC007881.3, AC007950.2, AC007952.6, AC007953.1, AC008063.2, AC008080.3, AC008083.3,
AC008147.1, AC008268.1, AC008269.1, AC008269.2, AC008406.3, AC008440.3, AC008507.2, AC008572.1, AC008581.1, AC008588.1, AC008601.1, AC008608.2, AC008622.2, AC008676.1, AC008703.1, AC008708.1, AC008734.2, AC008735.1, AC008735.2, AC008738.1, AC008763.1, AC008764.2, AC008764.5, AC008764.6, AC008897.2,
AC008957.3, AC008966.2, AC009088.3, AC009093.4, AC009093.6, AC009097.4, AC009102.2, AC009110.1, AC009118.1, AC009126.1, AC009133.2, AC009133.4, AC009163.7, AC009229.2, AC009269.3, AC009309.1, AC009403.2, AC009522.1, AC009570.1, AC009654.1, AC009686.1, AC009806.1, AC009812.1, AC009961.1, AC010201.1,
AC010271.2, AC010280.1, AC010319.3, AC010327.5, AC010333.3, AC010401.1, AC010504.1, AC010654.1, AC010719.1, AC010745.2, AC010761.2, AC010907.2, AC010973.2, AC010976.1, AC011005.4, AC011445.2, AC011466.1, AC011601.1, AC011731.1, AC011815.1, AC011891.2, AC012065.1, AC012081.1, AC012306.2, AC012307.1,
AC012313.7, AC012317.1, AC012358.3, AC012360.2, AC012409.1, AC012409.4, AC012442.2, AC012462.2, AC012501.2, AC012508.2, AC012615.1, AC012615.4, AC013356.3, AC013394.1, AC013451.2, AC015712.7, AC015795.1, AC015802.3, AC015813.4, AC015819.2, AC015845.2, AC015878.2, AC015912.3, AC015936.2, AC016257.1,
AC016405.2, AC016737.2, AC016738.1, AC016773.1, AC016822.1, AC016831.1, AC017002.1, AC017048.3, AC017083.1, AC017100.1, AC017104.1, AC018442.2, AC018521.2, AC018521.3, AC018653.3, AC018690.1, AC019131.1, AC019197.1, AC019209.2, AC019211.1, AC019254.1, AC020656.2, AC020659.2, AC020765.2, AC020891.1,
AC020905.1, AC020910.5, AC020922.4, AC020978.4, AC021016.3, AC021594.2, AC021785.1, AC022034.4, AC022098.4, AC022113.1, AC022146.2, AC022211.3, AC022364.1, AC022509.4, AC022613.2, AC022634.2, AC022916.1, AC023310.4, AC023389.1, AC023481.1, AC023669.1, AC024575.1, AC025031.4, AC025048.1, AC025262.1,
AC025271.3, AC025280.1, AC025465.1, AC025946.1, AC026202.2, AC026458.2, AC026462.4, AC026471.1, AC026471.4, AC026691.1, AC026780.1, AC026785.3, AC026803.1, AC026803.2, AC027018.1, AC027031.2, AC027237.4, AC027277.2, AC027335.1, AC027449.1, AC027644.3, AC027682.6, AC027763.2, AC027801.1, AC027801.3,
AC040174.2, AC040914.1, AC048341.2, AC048383.1, AC051619.7, AC051649.1, AC053503.5, AC055811.1, AC063962.1, AC064801.1, AC064805.1, AC064807.4, AC064836.3, AC067747.1, AC067750.1, AC067930.1, AC068025.1, AC068205.2, AC068234.3, AC068473.5, AC068675.1, AC068768.1, AC068790.6, AC069185.1, AC069209.1,
AC069213.1, AC069503.1, AC072062.1, AC073050.1, AC073263.1, AC073263.2, AC073283.2, AC073314.1, AC073323.1, AC073325.1, AC073389.1, AC073476.4, AC073486.1, AC073508.3, AC073896.3, AC073957.1, AC074031.1, AC074044.1, AC074050.2, AC074212.1, AC074286.1, AC078777.1, AC078802.1, AC078850.2, AC079305.1,
AC079305.3, AC079313.2, AC079385.3, AC079414.3, AC079447.1, AC080013.3, AC080078.1, AC080129.1, AC083799.1, AC083801.2, AC083843.2, AC083880.1, AC083900.1, AC084018.1, AC084018.2, AC084116.1, AC084125.1, AC084346.1, AC084398.2, AC084706.1, AC084871.1, AC087190.2, AC087239.1, AC087289.5, AC087521.3,
AC087588.2, AC087620.1, AC087627.1, AC087749.2, AC090109.1, AC090206.1, AC090260.1, AC090409.1, AC090503.2, AC090559.2, AC090607.5, AC090617.3, AC090679.2, AC090844.2, AC090948.2, AC090970.2, AC091212.1, AC091271.1, AC091489.1, AC091588.2, AC091820.2, AC091962.1, AC091965.1, AC092067.1, AC092140.1,
AC092142.2, AC092143.2, AC092265.1, AC092422.1, AC092435.1, AC092567.1, AC092653.1, AC092675.1, AC092687.2, AC092720.1, AC092807.3, AC092944.1, AC093010.2, AC093010.3, AC093072.1, AC093496.1, AC093503.1, AC093512.1, AC093620.1, AC093821.1, AC093843.1, AC095057.2, AC096588.1, AC096649.1, AC096745.2,
AC096920.1, AC097372.1, AC097532.2, AC097641.2, AC097716.1, AC097724.1, AC098850.2, AC098934.4, AC099314.1, AC099343.2, AC099541.1, AC099554.1, AC100791.1, AC100835.1, AC100872.2, AC102945.1, AC103724.3, AC104063.1, AC104123.1, AC104187.1, AC104445.1, AC104506.1, AC104521.1, AC104653.2, AC104662.2,
AC104695.4, AC104984.1, AC105206.1, AC105219.2, AC105389.1, AC106028.2, AC106028.4, AC106037.3, AC106739.1, AC106791.2, AC107241.1, AC107884.2, AC107993.1, AC108002.1, AC108134.2, AC108134.3, AC108482.1, AC108751.4, AC108752.1, AC109347.2, AC109464.1, AC110285.6, AC110769.2, AC110792.3, AC111149.2,
AC112220.2, AC112721.2, AC112907.1, AC113398.2, AC114271.1, AC114401.1, AC114488.3, AC114550.2, AC114956.3, AC115989.1, AC116025.2, AC117383.1, AC117394.2, AC118553.1, AC118658.1, AC118755.1, AC118755.2, AC119427.1, AC120498.9, AC121338.1, AC121761.2, AC123595.1, AC123595.2, AC124067.1, AC124067.2,
AC124067.4, AC124069.1, AC124276.1, AC124861.1, AC124944.1, AC125603.1, AC126696.1, AC126763.1, AC127002.2, AC127521.1, AC127522.1, AC128687.2, AC128709.1, AC129510.1, AC130324.3, AC130710.1, AC131212.1, AC131934.1, AC132825.3, AC132872.1, AC133480.1, AC133539.1, AC134349.1, AC134682.1, AC135048.2,
AC135050.4, AC135050.5, AC135178.4, AC135279.4, AC135388.1, AC137590.2, AC137630.3, AC138331.1, AC138512.1, AC142472.1, AC144450.1, AC144836.1, AC145124.1, AC145207.2, AC145285.3, AC145285.6, AC147067.1, AC211433.2, AC211476.2, AC233992.3, AC242426.2, AC242426.3, AC243571.2, AC243585.2, AC243654.1,
AC243773.2, AC243960.3, AC244034.2, AC245014.3, AC245041.2, AC245052.1, AC254629.1, AC254633.1, ACAA1, ACACA, ACACB, ACAD8, ACADS, ACADSB, ACADVL, ACAN, ACAP2, ACAP3, ACAT2, ACBD3, ACBD5, ACCS, ACD, ACER1, ACIN1,
ACKR2, ACKR3, ACLY, ACO1, ACO2, ACOT13, ACOT7, ACOT9, ACOX1, ACOX3, ACP1, ACP2, ACP7, ACSF3, ACSL1, ACSL3, ACSM1, ACSS2, ACTB, ACTBL2, ACTG1, ACTG1P15, ACTG1P25, ACTMAP, ACTN4,
ACTR10, ACTR2, ACTR3, ACTR3C, ACTR6, ACTR8, ACVR1, ACVR1C, ACVR2A, ACY1, ACYP1, ACYP2, AD000671.3, ADAM10, ADAM11, ADAM15, ADAM17, ADAM9, ADAMTS1, ADAMTS12, ADAMTS18, ADAMTS3, ADAMTS5, ADAMTS6, ADAMTS7,
ADAMTS7P4, ADAMTS9, ADAMTSL1, ADAMTSL4, ADAMTSL5, ADAP1, ADARB1, ADAT1, ADAT2, ADAT3, ADCK1, ADCK2, ADCK5, ADCY6, ADCY6-DT, ADCY7, ADCY9, ADD1, ADD3, ADD3-AS1, ADGRA2, ADGRB2, ADGRE2, ADGRE3, ADGRE5,
ADGRF3, ADGRF4, ADGRG1, ADGRG6, ADGRL1-AS1, ADGRV1, ADH1C, ADH5, ADH7, ADHFE1, ADIPOQ, ADIPOR1, ADIPOR2, ADIRF, ADISSP, ADK, ADNP, ADNP2, ADO, ADORA1, ADORA2B, ADPRH, ADPRM, ADRA1D, ADRB2,
ADRM1, ADSS2, ADTRP, AEBP1, AF064860.1, AF111167.1, AF124730.1, AFAP1, AFDN, AFF1, AFF4, AFF4-DT, AFG3L1P, AFG3L2, AFMID, AFP, AFTPH, AGA, AGAP1, AGAP1-IT1, AGAP2, AGAP3, AGBL4, AGBL5, AGBL5-AS1,
AGFG1, AGFG2, AGMAT, AGO1, AGO3, AGPAT1, AGPAT2, AGPAT3, AGPAT4, AGR2, AGRN, AHCTF1, AHCY, AHCYL1, AHCYL2, AHDC1, AHI1, AHI1-DT, AHNAK, AHNAK2, AHSA1, AHSA2P, AIDA, AIF1L, AIFM1,
AIFM2, AIG1, AIMP2, AJ009632.2, AJUBA, AK1, AK2, AK4, AK5, AK6, AK7, AKAP1, AKAP1-DT, AKAP10, AKAP11, AKAP13, AKAP17A, AKAP2, AKAP6, AKAP7, AKAP8, AKAP9, AKIRIN1, AKIRIN2, AKNA,
AKNAD1, AKR1A1, AKR1B10P2, AKR1B15, AKR7A2, AKT1, AKT1S1, AKT2, AKT3, AKTIP, AL008635.1, AL021408.1, AL021578.1, AL021878.2, AL022315.1, AL022318.1, AL022323.3, AL022724.2, AL023693.1, AL023803.3, AL023881.1, AL031123.2, AL031274.1, AL031429.2, AL031432.3,
AL031663.3, AL031665.2, AL031668.1, AL031710.2, AL031848.1, AL031848.2, AL033381.1, AL033384.2, AL034376.2, AL034428.1, AL035420.3, AL049775.2, AL049794.2, AL049840.4, AL050403.2, AL080317.1, AL096799.1, AL109614.1, AL109811.4, AL109923.1, AL109945.1, AL109976.1, AL117341.1, AL118558.3, AL121578.3,
AL121583.1, AL121759.2, AL121761.1, AL121768.1, AL121790.2, AL121820.2, AL121890.5, AL121929.1, AL121944.1, AL121987.1, AL121992.2, AL122010.1, AL122017.1, AL132712.1, AL132857.1, AL133260.2, AL133297.1, AL133304.1, AL133387.1, AL133410.1, AL135786.2, AL135878.1, AL135905.1, AL136115.1, AL136131.3,
AL136141.1, AL136172.1, AL136301.1, AL136309.4, AL136982.7, AL136985.2, AL137026.1, AL137060.3, AL137071.1, AL137076.1, AL137802.2, AL137856.1, AL138690.1, AL138760.1, AL138831.1, AL138831.2, AL138966.2, AL139035.1, AL139099.1, AL139099.4, AL139246.4, AL139383.1, AL139412.1, AL139420.2, AL139807.1,
AL157400.3, AL157813.1, AL157937.1, AL158151.3, AL158835.2, AL158847.1, AL160291.1, AL160408.2, AL160408.4, AL160411.1, AL161640.1, AL161729.1, AL161937.1, AL162231.2, AL162258.2, AL163953.1, AL352984.1, AL353651.1, AL353708.1, AL353708.3, AL353770.4, AL353771.1, AL353801.3, AL353803.4, AL354892.1,
AL354919.1, AL354984.2, AL355075.3, AL355095.1, AL355112.1, AL355607.1, AL356019.2, AL356441.1, AL356580.1, AL356652.1, AL357033.3, AL357078.1, AL357127.1, AL357500.1, AL357673.2, AL358472.4, AL358790.1, AL358933.1, AL359182.1, AL359258.2, AL359636.1, AL359706.1, AL359710.1, AL359711.2, AL359878.1,
AL359880.1, AL360012.1, AL360268.1, AL360270.3, AL365295.1, AL365436.2, AL390294.1, AL390835.1, AL391069.3, AL391497.1, AL392046.1, AL442128.2, AL445309.1, AL445649.1, AL450468.2, AL450992.1, AL451069.2, AL451085.1, AL451137.2, AL512604.3, AL512625.2, AL513211.1, AL513314.2, AL513321.2, AL513523.3,
AL583839.1, AL589642.2, AL589843.1, AL589990.1, AL590666.1, AL590666.3, AL590714.1, AL590787.1, AL592146.1, AL592166.1, AL592295.4, AL592430.2, AL592494.2, AL596094.1, AL596244.1, AL627171.1, AL645608.2, AL645924.1, AL662844.4, AL669970.2, AL691403.2, AL691482.3, AL731577.2, AL732292.2, AL732314.6,
ALAD, ALAS1, ALB, ALCAM, ALDH16A1, ALDH18A1, ALDH1A2, ALDH1A3, ALDH3A1, ALDH3A2, ALDH3B1, ALDH3B2, ALDH4A1, ALDH6A1, ALDH7A1, ALDOA, ALDOC, ALG1, ALG10, ALG10B, ALG11, ALG14, ALG1L9P, ALG2, ALG3,
ALG5, ALG8, ALKBH2, ALKBH3, ALKBH3-AS1, ALKBH7, ALOX5AP, ALOXE3, ALPK1, ALS2, ALYREF, AMDHD1, AMDHD2, AMMECR1L, AMN, AMN1, AMOTL2, AMPD2, AMPD3, AMT, AMTN, AMZ2, AMZ2P1, ANAPC1, ANAPC11,
ANAPC13, ANAPC15, ANAPC16, ANAPC2, ANAPC5, ANAPC7, ANG, ANGEL1, ANGPTL2, ANGPTL3, ANK2, ANK3, ANKAR, ANKDD1B, ANKEF1, ANKFY1, ANKH, ANKHD1, ANKHD1-DT, ANKHD1-EIF4EBP3, ANKIB1, ANKLE2, ANKMY1, ANKRA2, ANKRD1,
ANKRD10, ANKRD11, ANKRD11-AS2, ANKRD13A, ANKRD13B, ANKRD13C, ANKRD13C-DT, ANKRD13D, ANKRD16, ANKRD17, ANKRD17-DT, ANKRD18B, ANKRD2, ANKRD20A11P, ANKRD20A5P, ANKRD22, ANKRD23, ANKRD24, ANKRD26, ANKRD28, ANKRD33BP1, ANKRD36, ANKRD36B, ANKRD36BP2, ANKRD36C,
ANKRD37, ANKRD39, ANKRD40, ANKRD42, ANKRD42-DT, ANKRD46, ANKRD50, ANKRD54, ANKRD55-AS1, ANKRD6, ANKRD9, ANKS3, ANKS6, ANKUB1, ANLN, ANO1, ANO10, ANO2, ANO4, ANO9, ANP32A, ANP32B, ANTKMT, ANXA11, ANXA2,
ANXA3, ANXA4, ANXA5, ANXA6, ANXA8, ANXA8L1, ANXA9, AOPEP, AOX1, AP000350.5, AP000424.2, AP000477.1, AP000640.1, AP000692.2, AP000781.1, AP000864.1, AP000936.1, AP001011.1, AP001062.2, AP001160.2, AP001160.3, AP001172.1, AP001172.2, AP001267.1, AP001267.2,
AP001267.4, AP001363.2, AP001412.1, AP001432.1, AP001437.1, AP001476.3, AP001596.1, AP002008.1, AP002478.2, AP003064.1, AP003064.2, AP003123.1, AP003419.3, AP003501.1, AP003555.1, AP003680.1, AP004609.1, AP005120.1, AP005131.2, AP005137.2, AP005264.1, AP005329.3, AP005432.2, AP006565.1, AP006621.1,
AP1G1, AP1G2, AP1M1, AP1M2, AP1S1, AP2A1, AP2A2, AP2B1, AP2M1, AP2S1, AP3B1, AP3B2, AP3D1, AP3M1, AP3M2, AP3S1, AP3S2, AP4E1, AP4M1, AP4S1, AP5B1, AP5M1, AP5S1, AP5Z1, APAF1,
APBA2, APBB2, APC, APEH, APEX1, APH1A, APH1B, APIP, APLF, APMAP, APOA2, APOBEC3B, APOC3, APOD, APOL2, APOLD1, APOM, APOO, APOOL, APP, APPBP2, APPL1, APPL2, APTX, AQP3,
AQP5, AQP5-AS1, AQP7, ARAF, ARAP1, ARAP2, ARAP2-AS1, ARAP3, ARC, AREL1, ARF1, ARF3, ARF6, ARFGAP1, ARFGAP2, ARFGAP3, ARFGEF1, ARFGEF1-DT, ARFGEF2, ARFIP1, ARGLU1, ARHGAP10, ARHGAP11A, ARHGAP12, ARHGAP15,
ARHGAP17, ARHGAP21, ARHGAP23, ARHGAP24, ARHGAP25, ARHGAP27, ARHGAP29-AS1, ARHGAP31-AS1, ARHGAP32, ARHGAP33, ARHGAP4, ARHGAP44, ARHGAP9, ARHGDIA, ARHGDIB, ARHGEF1, ARHGEF10L, ARHGEF11, ARHGEF12, ARHGEF16, ARHGEF17-AS1, ARHGEF18, ARHGEF19, ARHGEF2, ARHGEF26,
ARHGEF26-AS1, ARHGEF28, ARHGEF37, ARHGEF38, ARHGEF39, ARHGEF7, ARID1A, ARID1B, ARID2, ARID4A, ARID4B, ARID5B, ARIH1, ARIH2, ARIH2OS, ARL1, ARL13B, ARL14, ARL14EPL, ARL14EPP1, ARL16, ARL2BP, ARL4A, ARL4D, ARL5AP3,
ARL5B, ARL6, ARL6IP1, ARL6IP6, ARL8B, ARLN, ARMC2, ARMC3, ARMC5, ARMC6, ARMC7, ARMC9, ARMCX3, ARMCX4, ARMH3, ARMH4, ARNT, ARNT2, ARPC1A, ARPC2, ARPC5, ARPC5L, ARPP19, ARRB1, ARRDC1,
ARRDC1-AS1, ARRDC2, ARRDC3, ARRDC3-AS1, ARRDC4, ARSD, ARSG, ARSK, ARTN, ARVCF, ASAH1, ASAP1, ASAP3, ASB1, ASB13, ASB16-AS1, ASB2, ASB5, ASB6, ASCC1, ASCC2, ASCL2, ASCL4, ASF1B, ASGR1,
ASH1L, ASH2L, ASL, ASNSD1, ASPG, ASPH, ASPHD1, ASPSCR1, ASRGL1, ASS1, ASTE1, ASTL, ASXL2, ATAD2, ATAD2B, ATAD3A, ATAD3B, ATAT1, ATF1, ATF2, ATF3, ATF4, ATF5, ATF6, ATF6-DT,
ATF7, ATF7-NPFF, ATF7IP, ATF7IP2, ATG10, ATG101, ATG12, ATG13, ATG16L1, ATG16L2, ATG2A, ATG3, ATG4A, ATG4B, ATG4C, ATG5, ATG7, ATG9B, ATIC, ATL2, ATL3, ATM, ATN1, ATOH8, ATOSA,
ATOSB, ATP11A, ATP11C, ATP13A1, ATP13A3, ATP13A4, ATP13A5, ATP1A1, ATP1B1, ATP1B3, ATP23, ATP2A2, ATP2A3, ATP2B1, ATP2C1, ATP2C2, ATP5F1E, ATP5MC1, ATP5MC3, ATP5ME, ATP5MG, ATP5MJ, ATP5MK, ATP5PD, ATP6AP1,
ATP6V0A1, ATP6V0A4, ATP6V0C, ATP6V0E2, ATP6V0E2-AS1, ATP6V1A, ATP6V1D, ATP6V1E2, ATP6V1FP1, ATP6V1G1, ATP6V1H, ATP7B, ATP8A1, ATP8B1, ATP8B1-AS1, ATP8B2, ATP8B3, ATP9B, ATPAF1, ATR, ATRAID, ATRN, ATRX, ATXN1, ATXN10,
ATXN1L, ATXN2, ATXN2-AS, ATXN2L, ATXN7, ATXN7L1, ATXN7L3, AUH, AUP1, AURKA, AURKAIP1, AUTS2, AVL9, AVPI1, AVPR2, AXIN1, AXIN2, AXL, AZIN1, AZIN2, B2M, B3GALNT1, B3GALNT2, B3GALT4, B3GALT6,
B3GAT3, B3GNT2, B3GNT4, B4GALNT3, B4GALT1, B4GALT4, B4GALT5, B4GALT6, B4GALT7, B4GAT1, B4GAT1-DT, B9D1, BAALC, BABAM1, BABAM2, BACH2, BAG1, BAG2, BAG3, BAG5, BAHCC1, BAIAP2, BAIAP2-DT, BAIAP2L1, BAIAP2L2,
BANF1, BANK1, BANP, BAP1, BARD1, BARHL1, BATF, BAX, BAZ1A-AS1, BAZ1B, BAZ2A, BAZ2B, BBC3, BBOF1, BBS2, BCAM, BCAN-AS2, BCAP29, BCAR1, BCAR3, BCAR4, BCAS1, BCAS2, BCAS3, BCCIP,
BCKDHA, BCKDHB, BCKDK, BCL10, BCL2, BCL2L11, BCL2L12, BCL2L13, BCL2L2, BCL2L2-PABPN1, BCL3, BCL6, BCL7A, BCL7B, BCL7C, BCL9, BCL9L, BCLAF1, BCO2, BCOR, BCR, BDH1, BDKRB1, BDKRB2, BDNF-AS,
BECN1, BEND3, BEND5, BEND6, BEST3, BET1L, BFAR, BFSP1, BGLT3, BHLHA15, BHLHE40, BHLHE40-AS1, BICD1, BICD1-AS1, BICD2, BICDL1, BICDL2, BICRA, BICRA-AS2, BIN1, BIN2, BIRC2, BIRC3, BKGD, BLCAP,
BLM, BLNK, BLOC1S1, BLOC1S3, BLOC1S5, BLOC1S5-TXNDC5, BLTP1, BLTP2, BLTP3A, BLTP3B, BLTP3B-DT, BLZF1, BMERB1, BMF, BMI1, BMP1, BMP2K, BMP4, BMP7, BMPR1A, BMPR1B, BMPR2, BMS1, BMS1P4, BMS1P4-AGAP5,
BMX, BNC2, BNIP2, BNIP3, BNIPL, BOD1, BOD1L1, BOK, BOLA1, BORCS7, BORCS8, BPGM, BPHL, BPIFB4, BPTF, BRAF, BRAT1, BRCA1, BRCA2, BRD2, BRD3, BRD4, BRF1, BRI3, BRINP2,
BRINP3, BRINP3-DT, BRIP1, BRK1, BRMS1, BRMS1L, BROX, BRPF1, BRPF3, BRWD1, BRWD3, BSG, BSN, BSN-DT, BST1, BTAF1, BTBD1, BTBD19, BTBD3, BTBD8, BTF3, BTF3L4, BTG1, BTG2, BTG2-DT,
BTNL8, BTNL9, BUB1, BUB1B, BUD13, BUD13-DT, BUD23, BUD31, BX284668.6, BX323046.1, BYSL, BZW1, BZW1-AS1, C10orf143, C10orf88, C11orf24, C11orf52, C11orf65, C11orf68, C11orf71, C11orf91, C12orf43, C12orf57, C12orf60, C12orf75,
C12orf75-AS1, C12orf76, C14orf93, C15orf40, C15orf61, C15orf62, C16orf46, C16orf95, C16orf95-DT, C17orf100, C17orf58, C17orf67, C17orf75, C18orf15, C19orf12, C19orf25, C19orf33, C19orf38, C19orf44, C19orf47, C19orf48P, C19orf81, C1GALT1, C1GALT1C1, C1orf105,
C1orf116, C1orf159, C1orf162, C1orf174, C1orf198, C1orf21, C1orf226, C1orf50, C1orf53, C1orf56, C1QL4, C1QTNF6, C1S, C20orf141, C20orf204, C21orf58, C21orf91, C22orf39, C2CD2L, C2CD3, C2orf15, C2orf42, C2orf68, C2orf76, C2orf78,
C3, C3orf38, C3orf52, C3orf70, C3orf80, C3P1, C4BPB, C4orf33, C4orf36, C4orf46, C4orf51, C5, C5AR1, C5AR2, C5orf24, C6orf120, C6orf132, C6orf136, C6orf141, C6orf52, C6orf62, C6orf89, C8B, C8orf58, C8orf76,
C8orf82, C9orf152, C9orf163, C9orf43, CA11, CA12, CA2, CA5A, CA5BP1, CAB39, CAB39L, CABIN1, CABLES1, CABLES2, CACNA1D, CACNA1H, CACNB3, CACNG2, CACNG6, CACTIN, CACTIN-AS1, CACUL1, CACYBP, CADM1, CADM4,
CADPS2, CALCOCO2, CALD1, CALHM3, CALM1, CALM2, CALM3, CALML5, CALR3, CALU, CAMK1, CAMK2A, CAMK2D, CAMK2G, CAMK2N1, CAMK2N2, CAMKK1, CAMKMT, CAMP, CAMSAP2, CAMTA1, CAMTA2, CAND1, CANT1, CANX,
CAP1, CAP1P1, CAPG, CAPN1, CAPN10, CAPN12, CAPN13, CAPN14, CAPN15, CAPN2, CAPN5, CAPN7, CAPN8, CAPRIN1, CAPS2, CAPZA1, CAPZA2, CAPZB, CARD10, CARD14, CARD19, CARD8, CARHSP1, CARHSP1-DT, CARM1,
CARMIL3, CARNMT1, CARS2, CASC18, CASC2, CASC3, CASC9, CASD1, CASK, CASKIN2, CASP2, CASP4, CASP7, CASP8AP2, CASP9, CAST, CASTOR1, CASTOR3P, CASZ1, CATSPER1, CATSPER2P1, CATSPERD, CAV1, CAV2-DT, CBFA2T2,
CBFB, CBLL1, CBLL1-AS1, CBR3-AS1, CBR4, CBX3, CBX3P2, CBX4, CBX5, CBX6, CBX8, CCAR1, CCAR2, CCDC106, CCDC107, CCDC112, CCDC117, CCDC12, CCDC121, CCDC122, CCDC125, CCDC127, CCDC138, CCDC148, CCDC15,
CCDC150, CCDC157, CCDC159, CCDC169, CCDC169-SOHLH2, CCDC171, CCDC183, CCDC190, CCDC191, CCDC192, CCDC198, CCDC28A, CCDC28A-AS1, CCDC33, CCDC34, CCDC38, CCDC40, CCDC42, CCDC47, CCDC51, CCDC57, CCDC59, CCDC61, CCDC62, CCDC66,
CCDC7, CCDC74B, CCDC77, CCDC78, CCDC80, CCDC82, CCDC83, CCDC85C, CCDC86, CCDC86P2, CCDC88A, CCDC88B, CCDC88C, CCDC88C-DT, CCDC9, CCDC90B, CCDC91, CCDC92, CCDC97, CCDC9B, CCL2, CCL26, CCL7, CCM2L, CCN1,
CCN2, CCN3, CCN5, CCNB1IP1, CCNB2, CCNC, CCND1, CCND3, CCNE1, CCNF, CCNG1, CCNG2, CCNH, CCNI, CCNJL, CCNK, CCNL1, CCNL2, CCNP, CCNT2, CCNY, CCNYL1, CCNYL2, CCNYL7, CCR3,
CCS, CCSER2, CCT2, CCT3, CCT4, CCT6A, CCT6B, CCT7, CCT7P2, CCT8, CCZ1B, CD109, CD109-AS1, CD151, CD164, CD22, CD24, CD27-AS1, CD274, CD276, CD2BP2, CD320, CD34, CD37, CD46,
CD55, CD59, CD63, CD63-AS1, CD68, CD81, CD82, CD99, CD99P1, CDAN1, CDC14B, CDC16, CDC23, CDC25B, CDC25C, CDC26, CDC27, CDC34, CDC37, CDC40, CDC42, CDC42BPG, CDC42EP1, CDC42EP2, CDC42EP3,
CDC42EP4, CDC42SE1, CDC50A, CDC73, CDCA2, CDCA3, CDCA4, CDCA5, CDCA7, CDCA7L, CDH1, CDH10, CDH13, CDH13-AS2, CDH16, CDH23-AS1, CDH26, CDH5, CDH6, CDHR3, CDIPT, CDIPTOSP, CDK11A, CDK11B, CDK12,
CDK13, CDK14, CDK15, CDK17, CDK18, CDK19, CDK2AP1, CDK2AP2, CDK4, CDK5, CDK5RAP1, CDK5RAP2, CDK6, CDK7, CDK8, CDKL1, CDKL2, CDKL3, CDKN1A, CDKN1B, CDKN1C, CDKN2AIP, CDKN2B, CDKN2B-AS1, CDKN2C,
CDNF, CDON, CDPF1, CDR2, CDR2-DT, CDS1, CDS2, CDSN, CDT1, CDV3, CDYL, CDYL-AS1, CEACAM16-AS1, CEACAM19, CEBPA, CEBPA-DT, CEBPB, CEBPB-AS1, CEBPG, CELF1, CELSR1, CEMIP2, CEMP1, CENATAC, CENPB,
CENPBD1P, CENPH, CENPN, CENPO, CENPP, CENPT, CENPU, CENPV, CEP104, CEP112, CEP128, CEP131, CEP162, CEP164, CEP164P1, CEP19, CEP192, CEP192P1, CEP20, CEP250, CEP290, CEP57, CEP57L1, CEP76, CEP78,
CEP83, CEP85, CEP85L, CEP89, CEP95, CEPT1, CEROX1, CERS2, CERS4, CERS6, CERS6-AS1, CES2, CES4A, CETN3, CFAP119, CFAP144, CFAP20, CFAP206, CFAP20DC, CFAP210, CFAP221, CFAP251, CFAP263, CFAP410, CFAP418,
CFAP418-AS1, CFAP45, CFAP52, CFAP61, CFAP68, CFAP69, CFAP73, CFAP90, CFAP97, CFB, CFDP1, CFL1, CFL1P1, CFL2, CFLAR, CFLAR-AS1, CGB7, CGGBP1, CGRRF1, CHAC1, CHAMP1, CHCHD2, CHCHD6, CHCHD7, CHCT1,
CHD1, CHD1L, CHD2, CHD3, CHD4, CHD6, CHD7, CHD8, CHD9, CHD9NB, CHDH, CHEK1, CHEK2, CHERP, CHFR, CHI3L1, CHI3L2, CHID1, CHILL1, CHKA, CHKB, CHKB-CPT1B, CHKB-DT, CHLSN, CHMP1A,
CHMP2A, CHMP3, CHMP4A, CHMP5, CHMP6, CHMP7, CHN1, CHN2, CHP1, CHPF, CHPF2, CHPT1, CHRAC1, CHRM1, CHRM1-AS1, CHRM3, CHRM3-AS2, CHRNA1, CHRNA2, CHRNB1, CHRNE, CHROMR, CHST11, CHST12, CHST15,
CHSY1, CHSY3, CHTF18, CHTF8, CHURC1, CHURC1-FNTB, CIAO2B, CIAO3, CIAPIN1, CIB2, CIBAR1, CIBAR1-DT, CIC, CIDEB, CIDECP1, CILK1, CIMAP1D, CIMIP1, CIMIP5, CIMIP6, CINP, CIP2A, CIRBP, CISD1, CISD2,
CISD3, CISH, CIT, CITED2, CITED4, CIZ1, CKAP4, CKAP5, CKB, CKMT2-AS1, CKS1B, CKS2, CLASP1, CLASP2, CLASRP, CLCA4, CLCF1, CLCN3, CLCN4, CLCN5, CLCN6, CLCN7, CLDN1, CLDN10, CLDN10-AS1,
CLDN14-AS1, CLDN15, CLDN16, CLDN2, CLDN22, CLDN23, CLDN3, CLDN4, CLDN6, CLDN7, CLEC16A, CLEC2A, CLEC2B, CLEC2D, CLEC4OP, CLGN, CLHC1, CLIC1, CLIC4, CLINT1, CLIP1, CLIP4, CLK1, CLK3, CLK4,
CLMN, CLN3, CLN5, CLN6, CLN8, CLN8-AS1, CLNK, CLNS1A, CLPB, CLPP, CLPSL2, CLPTM1, CLPTM1L, CLPX, CLSTN3, CLTA, CLTB, CLTC, CLTCL1, CLU, CLUH, CLVS1, CLYBL, CLYBL-AS2, CMBL,
CMC2, CMC4, CMIP, CMKLR2, CMPK1, CMTM3, CMTM4, CMTR1, CMTR2, CNBD2, CNBP, CNEP1R1, CNGB1, CNIH2, CNIH3, CNIH3-AS2, CNKSR3, CNN1, CNN3, CNNM3, CNOT1, CNOT11, CNOT12, CNOT2, CNOT4,
CNOT6, CNOT6L, CNP, CNPPD1, CNPY4, CNTD1, CNTN4, COA1, COA3, COA4, COA5, COA7, COA8, COASY, COBLL1, COG1, COG2, COG3, COG4, COG5, COG8, COIL, COL11A1, COL12A1, COL16A1,
COL18A1, COL18A1-AS2, COL19A1, COL1A1, COL1A2, COL25A1, COL25A1-DT, COL4A2, COL6A1, COL6A4P1, COL7A1, COL8A1, COL9A3, COLCA1, COLEC11, COMMD1, COMMD2, COMMD6, COMT, COP1, COPB2, COPB2-DT, COPE, COPG1, COPG2,
COPS2, COPS4, COPS5, COPS6, COPS7B, COPZ1, COPZ2, COQ10A, COQ10B, COQ4, COQ5, COQ6, COQ7, COQ7-DT, COQ8B, COQ9, CORO1B, CORO1C, CORO2A, COSMOC, COTL1, COX10, COX11, COX15, COX17,
COX19, COX20, COX5A, COX5B, COX6A1, COX7A2L, COX7C, CP, CPA4, CPAMD8, CPAP, CPEB2, CPEB2-DT, CPEB3, CPEB4, CPED1, CPLANE1, CPNE1, CPNE2, CPNE4, CPNE7, CPOX, CPQ, CPSF1, CPSF3,
CPSF4L, CPSF7, CPT1A, CPT1C, CPXCR1, CRABP2, CRACD, CRACDL, CRACR2A, CRACR2B, CRADD, CRAMP1, CRAT, CRB2, CRB3, CRBN, CRCP, CREB1, CREB3, CREB3L1, CREB3L2-AS1, CREB3L4, CREB5, CREBBP, CREBL2,
CREBRF, CREBZF, CRELD1, CRELD2, CREM, CRHBP, CRIM1, CRIM1-DT, CRIP2, CRIPT, CRIPTO, CRISP3, CRISPLD1, CRK, CRKL, CROCCP2, CRPPA-AS1, CRTC1, CRTC2, CRY1, CRYBB2P1, CRYBG1, CRYBG2, CRYGEP, CS,
CSAD, CSDE1, CSE1L-DT, CSF1R, CSF2, CSF2RB, CSGALNACT1, CSGALNACT1-AS1, CSMD2, CSN1S2AP, CSNK1A1, CSNK1D, CSNK1E, CSNK1G2, CSNK2B, CSPP1, CSRNP1, CSRNP2, CST3, CST6, CSTB, CSTBP1, CSTF1, CSTF2T, CT62,
CTBP1, CTBP1-DT, CTBP2, CTCF, CTDNEP1, CTDP1, CTDP1-DT, CTDSP1, CTDSP2, CTDSPL2, CTF1, CTHRC1, CTIF, CTNNA1, CTNNA1-AS1, CTNNAL1, CTNNB1, CTNNBIP1, CTNND2, CTPS1, CTPS2, CTR9, CTSA, CTSB, CTSD,
CTSH, CTSL, CTSO, CTTN, CTTNBP2, CTTNBP2NL, CTU2, CTXN3, CUEDC1, CUL1, CUL3, CUL4B, CUL5, CUL7, CUL9, CUTA, CUTALP, CUTC, CUX1, CUZD1, CWC15, CWC22, CWC25, CXADR, CXCL13,
CXCL17, CXCL2, CXCL8, CXCR4, CXorf38, CXorf58, CXXC4, CXXC5, CYB561, CYB561A3, CYB5A, CYB5D1, CYB5R2, CYB5R4, CYB5R5, CYBA, CYBC1, CYC1, CYCS, CYFIP1, CYGB, CYLD, CYP11A1, CYP19A1, CYP1B1,
CYP27A1, CYP2R1, CYP2U1, CYP39A1, CYP3A43, CYP4B1, CYP4F3, CYP4F8, CYP51A1, CYP51A1-AS1, CYREN, CYRIB, CYSRT1, CYSTM1, CYTH1, CYTH2, CYTH3, CYTH4, CYYR1, DAAM1, DAAM2, DAB1, DAB2, DAB2IP, DAGLB,
DALRD3, DANCR, DAO, DAP, DAP3, DAPK1, DAPK2, DAPL1, DARS1, DARS1-AS1, DAW1, DAXX, DAZAP1, DAZAP2, DAZL, DBF4, DBF4B, DBI, DBIL5P, DBNDD1, DBNL, DBP, DBR1, DCAF1, DCAF10,
DCAF11, DCAF13, DCAF17, DCAF6, DCAF8, DCAF8-DT, DCAKD, DCBLD2, DCLK1, DCLRE1A, DCP1A, DCPH1, DCPS, DCST2, DCTD, DCTN4, DCTN6-DT, DCTPP1, DCUN1D3, DCXR, DCXR-DT, DDB1, DDB2, DDC, DDC-AS1,
DDHD1, DDHD1-DT, DDHD2, DDI2, DDIAS, DDIT3, DDIT4, DDIT4-AS1, DDOST, DDR1, DDX10, DDX17, DDX18, DDX19A-DT, DDX19B, DDX21, DDX23, DDX24, DDX39A, DDX39B, DDX39B-AS1, DDX3X, DDX41, DDX42, DDX46,
DDX47, DDX49, DDX5, DDX50, DDX51, DDX52, DDX54, DDX55, DDX59, DDX59-AS1, DEAF1, DECR1, DECR2, DEDD, DEDD2, DEFB104A, DEFB132, DEGS2, DEK, DELE1, DELEC1, DENND1B, DENND2B, DENND2D, DENND3,
DENND3-AS1, DENND4A, DENND4C, DENND5A, DENND5B, DENND5B-AS1, DENND6A, DENND6A-DT, DENR, DEPDC1-AS1, DEPDC1B, DEPDC4, DEPDC5, DEPP1, DERA, DERL2, DESI1, DESI2, DET1, DEXI, DFFA, DFFB, DGAT2, DGCR6L, DGCR8,
DGKA, DGKD, DGKE, DGKQ, DGLUCY, DGUOK, DHCR24, DHCR7, DHDDS, DHDH, DHFR, DHODH, DHPS, DHRS1, DHRS12, DHRS13, DHRS3, DHRS4, DHRS4-AS1, DHRS4L2, DHRS9, DHTKD1, DHX15, DHX16, DHX29,
DHX30, DHX33, DHX34, DHX35, DHX36, DHX38, DHX40, DHX8, DHX9, DIABLO, DIAPH3, DIAPH3-AS1, DICER1, DICER1-AS1, DIDO1, DIP2A, DIPK2A, DIS3L, DIS3L2, DISC1, DISP2, DISP3, DIXDC1, DKK1, DKKL1,
DLAT, DLC1, DLD, DLEU2, DLG2, DLG3, DLG4, DLG5, DLGAP1-AS6, DLGAP4, DLGAP4-AS1, DLGAP5, DLL1, DLST, DLX3, DLX4, DLX5, DMAC2, DMAC2L, DMAP1, DMC1, DMGDH, DMPK, DMTF1, DMTF1-AS1,
DMXL1, DMXL2, DNA2, DNAAF1, DNAAF10, DNAAF11, DNAAF19, DNAAF2, DNAAF4, DNAAF4-CCPG1, DNAAF5, DNAAF8, DNAAF9, DNAH11, DNAH14, DNAH2, DNAH3, DNAH5, DNAH5-AS1, DNAH7, DNAI1, DNAI4, DNAI7, DNAJA1, DNAJA2,
DNAJA2-DT, DNAJA3, DNAJA4, DNAJB1, DNAJB11, DNAJB12, DNAJB2, DNAJB4, DNAJB5, DNAJB5-DT, DNAJB6, DNAJC1, DNAJC12, DNAJC14, DNAJC16, DNAJC17, DNAJC21, DNAJC27, DNAJC27-AS1, DNAJC3, DNAJC3-DT, DNAJC4, DNAJC5, DNAJC5B, DNAJC6,
DNAJC9-AS1, DNAL1, DNASE1, DNASE1L1, DNASE2, DNASE2B, DNER, DNM1, DNM1L, DNM2, DNMBP, DNMT1, DNMT3A, DNMT3B, DNPEP, DNPEP-AS1, DNTTIP1, DOC2A, DOCK10, DOCK4, DOCK5, DOCK7, DOCK8, DOCK9, DOHH,
DOK1, DOK7, DOLK, DONSON, DOP1B, DOT1L, DPAGT1, DPCD, DPEP1, DPH5, DPH5-DT, DPH6, DPH6-DT, DPH7, DPP4, DPP7, DPPA2, DPY19L1, DPY19L2, DPY19L3, DPY19L3-DT, DPY19L4, DPY30, DPYD-AS1, DPYSL2,
DRAM1, DRAM2, DRAP1, DRC10, DRC3, DRC4, DRC8, DRC9, DRD1, DRD2, DRG1, DRG2, DROSHA, DRP2, DSCAM-AS1, DSE, DSN1, DSP, DSP-AS1, DST, DSTN, DTD2, DTL, DTNA, DTNB,
DTWD1, DTX1, DTX3L, DTYMK, DUS1L, DUS2, DUS3L, DUS4L, DUSP1, DUSP11, DUSP16, DUSP28, DUSP3, DUSP5, DUSP6, DUSP7, DUSP8, DUT, DVL1, DVL2, DXO, DYDC2, DYM, DYNC1H1, DYNC1I2,
DYNC2H1, DYNC2I2, DYNC2LI1, DYNLL1, DYNLL2, DYNLL2-DT, DYNLRB1, DYNLRB2, DYNLT1, DYNLT2B, DYNLT4, DYRK1A, DYRK1B, DYRK3, DYRK4, DYSF, DZANK1, DZIP1L, DZIP3, E2F2, E2F3, E2F6, E4F1, EAPP, EARS2,
EBAG9, EBF4, EBP, EBPL, ECD, ECE1, ECE2, ECH1, ECHDC2, ECHS1, ECI2, ECPAS, ECSIT, ECT2, EDC3, EDC4, EDEM1, EDEM3, EDF1, EDN1, EDN2, EDN3, EDRF1-DT, EEA1, EEF1A1,
EEF1A1P23, EEF1A1P25, EEF1A1P28, EEF1A2, EEF1AKMT2, EEF1AKMT3, EEF1B2, EEF1D, EEF1DP1, EEF1DP5, EEF1E1, EEF1G, EEF2, EEF2K, EEF2KMT, EEFSEC, EFCAB10, EFCAB11, EFCAB13, EFCAB14, EFCAB6, EFCAB6-DT, EFCAB7, EFEMP1, EFHB,
EFHC1, EFHD1, EFL1, EFNA1, EFR3B, EFTUD2, EGF, EGFL8, EGFLAM-AS5, EGILA, EGOT, EGR1, EGR2, EGR4, EHBP1, EHBP1L1, EHD1, EHD2, EHD4, EHF, EHHADH, EHMT1, EIF1, EIF1AD, EIF2A,
EIF2AK1, EIF2AK2, EIF2AK3, EIF2AK3-DT, EIF2AK4, EIF2B2, EIF2B5, EIF2D, EIF2S1, EIF2S2, EIF2S3, EIF3B, EIF3E, EIF3F, EIF3J, EIF3J-DT, EIF3K, EIF4A1, EIF4A2, EIF4A3, EIF4B, EIF4E, EIF4E2, EIF4ENIF1, EIF4G1,
EIF4G2, EIF4G3, EIF5, EIF5A2, EIF5B, EIPR1, ELAC1, ELAC2, ELAPOR2, ELAVL1, ELF1, ELF2, ELF3, ELF4, ELF5, ELFN2, ELK1, ELK2AP, ELMO1, ELMOD2, ELMOD3, ELOB, ELOC, ELOVL1, ELOVL6,
ELP1, ELP2, ELP3, ELP4, ELP5, ELP6, EMC1, EMC1-AS1, EMC6, EMC8, EMD, EME1, EME2, EMILIN1, EMILIN2, EML1, EML2, EML3, EML4, EML5, EML6, EMP1, ENAH, ENC1, ENDOG
